Organism: Mus musculus
Source: Gene Ontology annotations
Aspect: biological process
Evidence codes: IBA biological aspect of ancestor; IDA direct assay; IEA electronic annotation; IMP mutant phenotype; ISO sequence orthology; ISS sequence or structural similarity

Genes annotated directly (14):
- Cd209b (CD209b antigen): acts upstream of or within, IDA PMID:14707091
- Naip1 (NLR family, apoptosis inhibitory protein 1): involved in, IBA
- Naip2 (NLR family, apoptosis inhibitory protein 2): involved in, IMP PMID:21874021; IBA
- Naip5 (NLR family, apoptosis inhibitory protein 5): involved in, IMP PMID:21874021; IBA
- Naip6 (NLR family, apoptosis inhibitory protein 6): involved in, IMP PMID:21874021; IBA
- Naip7 (NLR family, apoptosis inhibitory protein 7): involved in, IBA
- Nlrc4 (NLR family, CARD domain containing 4): involved in, IMP PMID:22885697; ISS; IBA; IEA; 1 more
- Nod1 (nucleotide-binding oligomerization domain containing 1): involved in, ISS; IEA; ISO
- Nod2 (nucleotide-binding oligomerization domain containing 2): involved in, ISS; ISO
- Parg (poly (ADP-ribose) glycohydrolase): acts upstream of or within, IMP PMID:15282315
- Pglyrp1 (peptidoglycan recognition protein 1): involved in, IEA; ISO
- Pglyrp2 (peptidoglycan recognition protein 2): involved in, ISS; IEA; ISO
- Pglyrp3 (peptidoglycan recognition protein 3): involved in, IEA; ISO
- Pglyrp4 (peptidoglycan recognition protein 4): involved in, ISO

Further genes annotated to more specific terms (4):
- Ssc5d (scavenger receptor cysteine rich family, 5 domains)
- Tlr1 (toll-like receptor 1)
- Tlr2 (toll-like receptor 2)
- Tlr6 (toll-like receptor 6)

GO term: detection of bacterium
The series of events in which a stimulus from a bacterium is received and converted into a molecular signal.
Identifier: GO:0016045
Synonyms: detection of bacteria
Parent terms: is a response to bacterium; is a detection of other organism
Child terms with annotated genes: detection of bacterial lipoprotein (4)
